Organism: Homo sapiens
Source: miEAA, miRPathDB GO Biological process mature

microRNAs (24):
- hsa-let-7a-2-3p
- hsa-let-7g-3p
- hsa-miR-1-3p
- hsa-miR-1276
- hsa-miR-138-5p
- hsa-miR-146a-3p
- hsa-miR-186-5p
- hsa-miR-193b-3p
- hsa-miR-206
- hsa-miR-218-5p
- hsa-miR-296-3p
- hsa-miR-34a-5p
- hsa-miR-3940-5p
- hsa-miR-423-3p
- hsa-miR-4507
- hsa-miR-4766-5p
- hsa-miR-5693
- hsa-miR-615-3p
- hsa-miR-652-3p
- hsa-miR-6822-3p
- hsa-miR-6839-3p
- hsa-miR-760
- hsa-miR-8057
- hsa-miR-877-3p

microRNA set: nucleosome organization
